NONHSAG000469
Homo sapiens, miEAA, NPInter mature

microRNAs (63):
hsa-miR-10a-3p hsa-miR-10b-3p hsa-miR-125a-3p hsa-miR-125b-5p hsa-miR-130a-3p hsa-miR-130b-3p hsa-miR-138-2-3p hsa-miR-142-3p hsa-miR-149-3p hsa-miR-152-3p hsa-miR-15b-5p hsa-miR-16-1-3p hsa-miR-195-3p hsa-miR-19b-1-5p hsa-miR-200b-5p hsa-miR-200c-3p hsa-miR-216a-3p hsa-miR-218-1-3p hsa-miR-224-5p hsa-miR-23a-3p hsa-miR-23b-3p hsa-miR-23c hsa-miR-25-3p hsa-miR-27b-3p hsa-miR-296-3p
hsa-miR-301a-3p hsa-miR-301b-3p hsa-miR-3064-3p hsa-miR-31-5p hsa-miR-323a-3p hsa-miR-324-3p hsa-miR-331-3p hsa-miR-340-5p hsa-miR-34a-3p hsa-miR-34c-5p hsa-miR-363-5p hsa-miR-3666 hsa-miR-367-3p hsa-miR-3681-3p hsa-miR-370-3p hsa-miR-424-5p hsa-miR-429 hsa-miR-4295 hsa-miR-4319 hsa-miR-449a hsa-miR-449b-3p hsa-miR-452-3p hsa-miR-454-3p hsa-miR-4676-3p hsa-miR-489-3p
hsa-miR-491-3p hsa-miR-497-3p hsa-miR-503-3p hsa-miR-5195-3p hsa-miR-5590-3p hsa-miR-615-3p hsa-miR-6504-3p hsa-miR-6893-3p hsa-miR-744-3p hsa-miR-892c-3p hsa-miR-9-5p hsa-miR-92a-1-5p hsa-miR-92b-3p
